Organism: Homo sapiens
Source: Rat Genome Database disease ontology annotations
Evidence codes: IAGP association of genotype and phenotype

Genes annotated directly (1):
- KRT6B (keratin 6B): IAGP from ClinVar; IAGP from OMIM; IAGP from ClinVar PMID:25741868; 1 more

Disease: Pachyonychia Congenita 4
Identifier: DOID:9007885
Synonyms: KRT6B-RELATED CONDITION; PC4
Parent terms: is a pachyonychia congenita
